Organism: Homo sapiens
Source: Enrichr library Rare Diseases AutoRIF ARCHS4 Predictions
Set type: genes associated with a disease
Resource: https://amp.pharm.mssm.edu/geneshot/

Genes (200):
PNPLA6, CFB, IRAK2, TICAM1, ARHGEF10L, F2, DENND5A, SAMD4A, IL1RN, KIF1C, RELB, OGFRL1, TGOLN2, IGF2R, GRAMD1A, TLN1, MMP19, TNIP1, TFE3, NFKB1, FGL1, SERPINA1, GPR84, PFKFB3, OSGIN1,
C4B, GRN, BCL3, ACSM5, SELENOP, LDHD, GLUD1, PPARD, DHX58, TNFAIP2, ABTB2, FGB, PSAP, ACADVL, ARHGAP31, KCNQ1, TRIM25, TMEM63B, WDTC1, CTSA, SEC16B, MAPKAPK2, IL13RA1, TYMP, C2,
ORM1, GAA, ARHGEF2, TNFRSF1B, NUCB1, ALDH4A1, SRC, PAH, ARHGEF11, RAPGEF1, TPCN1, CD163, CCR5, DCAF6, MOB3C, SOCS3, C1S, RNF19B, CD274, KLF9, CD68, TMEM127, RHOQ, NFKB2, OGFR,
ANO6, PDE4DIP, CCRL2, TLR2, PLEKHM2, TPP1, ZSWIM8, PXDC1, ZNF710, CXCL3, PLG, CTSZ, STK40, MAOB, MAFG, ZDHHC5, ABCD1, SNX9, EPHX1, C1QC, TNS3, H6PD, EHBP1L1, CEBPB, CPB2,
ATP2A2, SLC15A3, CTSB, ORM2, MGAT1, SIGLEC1, FYCO1, TRIP10, TRAF1, FOSL2, ATRN, CREG1, LACTB, GAK, MYO18A, ZBTB47, SLAMF7, RP5-966M1.6, ARG1, GRINA, ITIH4, ZC3H12A, TAOK2, ITIH1, RASSF4,
SOD2, SPSB1, HPR, LAMP1, SVIL, GNS, AGPAT3, WI2-1896O14.1, ICAM1, SYNPO, ELL, SLCO2B1, TMBIM1, KHNYN, SIRPA, FCGRT, SLC22A1, PLEKHO2, C8A, SLC66A2, TBC1D2B, MAN2B1, EMILIN2, NFE2L1, DRAM1,
FOXO4, PICALM, RIPK1, MBL2, PLAUR, FURIN, AOX1, MINK1, OPTN, SBNO2, ARAP1, WDR81, PRKACA, SQOR, TJP2, FLVCR2, EHD1, FLII, OGDH, C8B, NINJ1, LILRB4, AMPD3, C4A, TOM1,
KIF13A, ACSL1, IL27, MYO9B, CHMP4B, XXBAC-BPG116M5.17, LRP1, PILRA, SPHK1, USP12, ADORA2A, B4GALT5, IER3, SDF4, STAT3, CYP27A1, LAP3, STOM, HELZ2, LILRB2, MVP, MAT1A, RXRA, ILRUN, ISY1-RAB43

Gene set: Amyotonia congenita
